# DNA clamp loader activity

Organism: Macaca mulatta
Source: Gene Ontology annotations
Aspect: molecular function
Evidence codes: IBA biological aspect of ancestor; IEA electronic annotation

Facilitating the opening of the ring structure of the PCNA complex, or any of the related sliding clamp complexes, and their closing around the DNA duplex, driven by ATP hydrolysis.

Genes annotated directly (3):
- DSCC1 (DNA replication and sister chromatid cohesion 1): contributes to, IEA
- RAD17 (RAD17 checkpoint clamp loader component): enables, IEA
- RFC1 (replication factor C subunit 1): enables, IEA

Genes annotated directly: contributes to, IBA; IEA (5):
RFC5, RFC2, RFC3, CHTF18, RFC4

Identifier: GO:0003689
Synonyms: DNA clamp loading ATPase activity
Parent terms: is a ATP-dependent activity, acting on DNA
